Organism: Homo sapiens
Source: Harmonizome dataset DGIdb Drug Targets 2026
Set type: drug
Association: protein-drug associations by data aggregation and curation
Measurement: association by data aggregation

Genes (7):
- HIF1A (hypoxia inducible factor 1 subunit alpha)
- DRD1 (dopamine receptor D1)
- GLP1R (glucagon like peptide 1 receptor)
- TP53 (tumor protein p53)
- CYP2C19 (cytochrome P450 family 2 subfamily C member 19)
- CYP1A2 (cytochrome P450 family 1 subfamily A member 2)
- CYP3A4 (cytochrome P450 family 3 subfamily A member 4)

Gene set: CGP7930
Link: https://dgidb.org/results?searchType=drug&searchTerms=CGP7930
